Disease: frontotemporal dementia and/or amyotrophic lateral sclerosis 2
Species: Saccharomyces cerevisiae S288C
Database: Alliance of Genome Resources disease annotations
Description: An amyotrophic lateral sclerosis that has material basis in mutation in the CHCHD10 gene on chromosome 22. It is characterized by adult onset of either frontotemporal dementia and/or amyotrophic lateral sclerosis.
Identifier: DOID:0060214
Synonyms: FTDALS2
Parent terms: is a Frontotemporal Dementia and/or Amyotrophic Lateral Sclerosis
Evidence codes: IEA electronic annotation; ISS sequence or structural similarity

Associated genes (1):
- MIX17 (Mix17p): implicated via orthology, IEA based on CHCHD10 (Hsa), CHCHD2 (Hsa), Chchd2 (Dme) | implicated, ISS based on CHCHD10 (Hsa) PMID:37509182; ISS based on CHCHD10 (Hsa) PMID:40094392
